# muscle cell of abdominal 2 ventral longitudinal muscle 1

Organism: Drosophila melanogaster
Source: FlyBase phenotype annotations (phenotypic class, or the anatomical structure affected)

Any muscle cell (FBbt:00005074) that is part of some abdominal 2 ventral longitudinal muscle 1 (FBbt:00058529).

Genes whose perturbation gives this phenotype (3):
- if (inflated): if<B4> PMID:8026331
- mys (myospheroid): mys<11> PMID:8026331
- numb (numb): numb<1> PMID:8426233

Identifier: FBbt:00000712
Synonyms: A2 VL1 cell
Parent terms: is a muscle cell of A1-7 ventral longitudinal muscle 1; is a abdominal 2 ventral longitudinal muscle cell; part of abdominal 2 ventral longitudinal muscle 1
